Organism: Homo sapiens
Source: Enrichr library Rare Diseases AutoRIF ARCHS4 Predictions
Set type: genes associated with a disease
Resource: https://amp.pharm.mssm.edu/geneshot/

Genes (200):
ABCD1, ACADVL, ACIN1, ACTN4, ADIPOR2, AGPAT3, AKT1, AKT1S1, ALDH4A1, AMDHD2, ANAPC2, ANKRD52, ANXA11, AP1B1, AP3D1, APH1A, ARAP1, ARHGEF10L, ARHGEF11, ARHGEF2, ATP1A1, ATXN2L, ATXN7L3, BAG6, BCL3,
BLTP2, CANT1, CAPN1, CAPN15, CAPNS1, CDC42BPB, CEBPB, CENPB, CEP170B, CERS2, CHMP4B, CIC, CLASRP, CLCN7, CLPTM1, CLUH, CMTR1, CTNND1, CTSD, CTSZ, CYFIP1, DLST, DNAJC5, DNM2, EHBP1L1,
EIF4G1, ELL, EPHX1, EPS8L2, ERF, ERGIC1, ESRRA, FAM120A, FBRS, FLII, FOSL2, FURIN, GAA, GAK, GCN1, GNB2, GRINA, GRN, H6PD, HDLBP, HELZ2, HTT, IGF2R, IL13RA1, ILRUN,
INF2, INPPL1, INTS1, ISY1-RAB43, ITPKC, KCNQ1, KDM5C, KHNYN, KIAA2013, KIF1C, KMT2B, LAMP1, LASP1, LRP10, LRP5, MAFK, MAN2B1, MAPKAPK2, MARK2, MED25, MGAT1, MGAT4B, MINK1, MLLT6, MOGS,
MVP, MYH9, MYO1E, MYO9B, NCOR2, NFE2L1, NFKB2, NIBAN2, NOP9, NPLOC4, NUCB1, NUMA1, OGDH, OGFR, OSBP, P4HB, PACSIN2, PCNX3, PDXK, PFKFB3, PHRF1, PICALM, PIM3, PLCB3, PLEKHM2,
PLXNB2, PNPLA6, POR, PPARD, PPP1R12C, PPP6R1, PRRC2A, PTPN23, RAB35, RAB5C, RAPGEF1, REXO1, RPS6KA4, RPTOR, RRBP1, RXRA, SBF1, SBNO2, SCAF1, SCRIB, SDF4, SEC16A, SEC61A1, SEPTIN9, SIRPA,
SLC12A4, SLC12A7, SLC38A10, SLC39A7, SLC4A2, SMG5, SNX33, SPSB1, SRCAP, SRRM2, STAT6, STK40, SUPT6H, SYMPK, TAOK2, TBC1D2B, TBC1D9B, TEP1, TFE3, TGOLN2, TICAM1, TJP2, TLN1, TMBIM1, TMEM127,
TMEM259, TMEM63B, TNIP1, TOM1, TPCN1, TRAPPC10, TRIM25, TRIP10, U2AF2, UBE2Z, UBR4, UNC93B1, UPF1, USF2, USP19, WDR81, WDTC1, XAB2, ZC3H12A, ZC3H7B, ZDHHC5, ZMIZ2, ZNF592, ZNF865, ZSWIM8

Gene list: Gordon syndrome
